GO term: box H/ACA snoRNP assembly
Species: Canis lupus familiaris
Database: Gene Ontology annotations
Description: The aggregation, arrangement and bonding together of proteins and a box H/ACA snoRNA to form a box H/ACA small nucleolar ribonucleoprotein (snoRNP) complex.
Identifier: GO:0000493
Synonyms: box H/ACA small nucleolar ribonucleoprotein complex assembly
Parent terms: is a small nucleolar ribonucleoprotein complex assembly
Aspect: biological process
Evidence codes: IBA biological aspect of ancestor; IEA electronic annotation

Genes annotated directly (2):
- NAF1 (nuclear assembly factor 1 ribonucleoprotein): involved in, IEA; IBA
- SHQ1 (SHQ1, H/ACA ribonucleoprotein assembly factor): involved in, IEA; IBA
